PMC3698021-1476-4598-12-63-S5.xls-Clone Down Tumor up-Unnamed 2
Homo sapiens, Enrichr library Rummagene signatures

Study: PMC3698021
Set type: gene sets mined from supplementary tables of open-access papers
Resource: https://rummagene.com/

Labelled up (186):
SERPINE1, ZNF652, HSD17B11, MMP14, SP5, OXR1, FRYL, RP2, TLR4, PPFIBP1, ZCCHC2, TBL1Y, ZNF722, UBR1, ZNF99, PDS5B, HUWE1, TNFRSF1A, EIF2AK2, CCDC25, RB1, TFF3, MBNL1, ZNF679, ZNF729,
ADAMTS4, TBL1X, ERC1, SH3D19, NAT1, TCEAL5, TNFRSF19, ZNF107, SRARP, H2AC20, KLRC4, HNRNPA3, COX17, PARD6G, PHF6, PCM1, H2BC5, IGFBP2, APOL1, NAIP, HELB, FBLN1, DNM1L, TEAD1, ZNF486,
MSI2, ODF2L, IGF1, SOCS3, ARID4B, ZNF654, SRRM1, PTPN14, SYNJ2, CCL2, AMACR, IPO7, LNPEP, IRF2, TAF1, MYOF, PANK3, ATAD2, ZNF735, ZNF506, CDV3, ASB9, PARP14, RHOBTB3, VASP,
EZR, IER3, RET, CEP112, TCEAL3, IFI27L1, NAT2, ZNF91, SLC12A7, TPM4, COA6, RARRES2, GASK1B, F13A1, DDX10, COL8A1, DNALI1, SMOC2, CAMK2D, FBXL17, LGALS1, KLRC1, HIP1, PTPRE, VMP1,
TPM1, CCDC88A, DTX3L, TAF15, BCL2L1, TMCC1, IFIT2, ZC3H6, LMO2, ACADSB, CASP6, SPTSSA, PBLD, SNX25, SMARCA5, DCK, CCN5, TAPBP, PXDN, TXNDC17, ECI2, GNG2, TAF1L, CCDC125, ACAA2,
NDUFC2-KCTD14, UTS2R, PSMA3, PPIP5K2, BAG3, IFIT1B, IFFO1, SOX2, NDUFC2, ID1, LPGAT1, SYAP1, NDUFB1, FN1, ATF7IP2, CST3, MAPK1, IRAK4, NIPBL, LGR4, NR4A1, SLF2, C3, ZNF880, KCTD9,
RASSF4, IFIT1, LPAR6, FGF18, GSTO1, FMR1, PIK3R3, TNS1, PCSK5, POMP, SCCPDH, FASLG, ZNF670, CDC42, APOL2, UBA6, MICOS10, SRSF4, RASD1, SERPINB6, PIAS2, DHRSX, MSH3, IFI27, TNFSF10,
NDUFA1, IFIH1, DDX6, MNMIP1, ZNF208, RIOK2, PDLIM5, DKK2, PGLS, LHFPL6, IFI27L2
